Organism: Candida tropicalis MYA-3404
Source: Gene Ontology annotations
Aspect: molecular function
Evidence codes: IEA electronic annotation

Genes annotated directly: enables, IEA (9):
- CTRG_04814 (uncharacterized protein)
- CTRG_02023 (M28 family metallopeptidase)
- SPC3
- CTRG_03003 (metalloendopeptidase)
- ESP1 (separase)
- SPC2
- CTRG_04813 (putative aminopeptidase)
- CTRG_00986
- APE3 (Ape3p)

Further genes annotated to more specific terms (98):
AFG3, APE2, APR1, AXL1, CPY1, CTRG_00096, CTRG_00145, CTRG_00157, CTRG_00161, CTRG_00219, CTRG_00280, CTRG_00287, CTRG_00505, CTRG_00700, CTRG_00737, CTRG_00755, CTRG_01009, CTRG_01010, CTRG_01134, CTRG_01426, CTRG_01763, CTRG_02089, CTRG_02113, CTRG_02123, CTRG_02385,
CTRG_02467, CTRG_02571, CTRG_02620, CTRG_02698, CTRG_02710, CTRG_02711, CTRG_02746, CTRG_02769, CTRG_03508, CTRG_03718, CTRG_03750, CTRG_03767, CTRG_03844, CTRG_03920, CTRG_04018, CTRG_04069, CTRG_04076, CTRG_04891, CTRG_05122, CTRG_05138, CTRG_05182, CTRG_05410, CTRG_05515, CTRG_05642, CTRG_05751,
CTRG_06046, CTRG_06129, CYM1, DAP2, DDI1, ECM14, GPI8, IMP1, IMP2, KEX2, LAP3, LAP4, LAP41, LKH1, MAS1, MAS2, MCA1, NMA111, PIM1, PRB1, PRC3, PRD1, PRE1, PRE10, PRE2,
PRE3, PRE5, PRE8, PRE9, PUP1, PUP2, PUP3, QCR2, RBD1, RIM13, SAP10, SAP30, SAP7, SAP8, SAP9, SCL1, STE13, STE23, STE24, ULP1, ULP3, YPS7, YUH2

GO term: peptidase activity
Catalysis of the hydrolysis of a peptide bond. A peptide bond is a covalent bond formed when the carbon atom from the carboxyl group of one amino acid shares electrons with the nitrogen atom from the amino group of a second amino acid.
Identifier: GO:0008233
Synonyms: hydrolase, acting on peptide bonds; peptide hydrolase activity; protease activity
Parent terms: is a hydrolase activity; is a catalytic activity, acting on a protein
Child terms with annotated genes: endopeptidase activity (66); ATP-dependent peptidase activity (2); cysteine-type peptidase activity (8); serine-type peptidase activity (23); metallopeptidase activity (29); exopeptidase activity (18); omega peptidase activity (2); ubiquitin-like protein peptidase activity (5); aspartic-type peptidase activity (16); threonine-type peptidase activity (13)
